# Chylopericardium

Organism: Homo sapiens
Source: Human Phenotype Ontology gene annotations

Accumulation of chyle (the whitish fluid taken up by the lacteals in the intestine, consisting of an emulsion of lymph and triglyceride fat thatpasses into the veins by the thoracic duct) in the pericardium. Chylopericardium is generally caused by obstruction of or trauma to the thoracic duct.

Genes with this phenotype in their diseases (2):
- TSC1 (TSC complex subunit 1): Lymphangioleiomyomatosis (ORPHA:538, occasional)
- TSC2 (TSC complex subunit 2): Lymphangioleiomyomatosis (ORPHA:538, occasional)

Identifier: HP:0011852
Parent terms: is a Pericardial effusion
